PMC3781103-pone.0074993.s010.xlsx-b 231- RNA-seq DOWN-Table S8
Homo sapiens, Enrichr library Rummagene signatures

Study: PMC3781103
Set type: gene sets mined from supplementary tables of open-access papers
Resource: https://rummagene.com/

Labelled down (601):
ATAD2B, HIVEP1, CPT1A, ANKRD28, LNPEP, WTAP, CEP83, CLIP1, PPP6R2, TSPAN1, RNF213, SON, EIF2AK3, SCAF8, DHX32, SRCAP, RCC1, RPLP0P6, GTF2I, ACOT7, ERMP1, AUTS2, H4C12, MAP3K5, RAB14,
STN1, HEATR5B, COL6A3, INTS2, IGBP1C, MGAT4A, PSMB5, DOCK9, TP53INP1, P4HA1, ZNF322, LUC7L3, HSPA9, PDIA3, DUSP6, PPP1R12B, CLK1, IFT22, SMARCC2, GTPBP1, ODR4, SLC60A2, TSNAX, MAP7D1, RIF1,
RHOC, CLIC1, SUSD1, SLC8A1, SETDB2, LRRC26, TMEM45B, CAST, TMEM63A, ENG, TCP11L2, CAPZA2, CCT8, EPHX1, USP3, DUSP4, UGGT1, RNF19A, DEGS1, WSB1, H4C4, TOM1L1, ARL4C, NFE2L3, ACTN1,
GPR157, WAC, CD46, TGFBR1, GALNT7, ABHD17C, ABLIM1, MX2, GRB7, IDE, CBR4, ALMS1, SIDT1, COG3, TNRC6B, HBB, UBR4, AGR2, DNAJA4, ZNF595, MACF1, ALG6, OSBPL9, DLG1, SPDEF,
H4C6, KIF16B, NUP37, TMEM243, H4C16, DERL1, NFE2L2, MAPKAP1, TFPI, USP34, GRN, ZDHHC24, IQSEC1, DPP3, KDM6A, AKAP11, NSF, B3GNT2, WASHC4, ZNF217, IMP3, UTRN, SPRY1, SERPING1, AMMECR1,
HNRNPA1, SNX13, TMC5, TMEM107, ERGIC2, ZNF780B, RASGRP3, POC1B, ATP2B1, NDC1, H4C1, NBEAL2, SLC25A13, CASP7, SKP1, GRHL1, ZNF880, ZNF800, H4C15, TENT4A, EPC1, FLNA, LY75, NSDHL, PTPA,
GAPDH, FOXA1, FRS2, PLRG1, FASN, BRD8, HMGN1, PSAP, ARIH1, AP3D1, CCNG1, EIF4A1, PNRC1, GPCPD1, RAB11A, ATP6V0A1, RNF216, ETNK2, CLTC, HSP90AB1, PIP, IVNS1ABP, STARD3, PNISR, CKAP2,
TFF3, HERC1, SPOPL, ZNF91, RPS29, RANBP2, ZNF729, ZFC3H1, PDE5A, TMEM131, TOB1, ZNF493, SESN1, RSBN1L, RPN2, MIOS, INTS14, STEAP4, AAGAB, HNRNPA1L3, PSPC1, KMT5B, KANSL1, SLC19A2, LRRC8B,
WDFY3, ZNF716, TMBIM1, POLL, ELF3, AFF1, GDPD1, IGBP1, TMSB4X, SHQ1, FAR1, RAB27B, ANAPC1, USO1, UCHL5, THOC2, TPT1P8, HMGCS1, RGMB, PUS7L, ATP13A1, CLCN7, CHCHD3, RCBTB1, YIPF1,
LTA4H, MAPK6, ASPH, EXOC6B, PDS5B, BBIP1, VPS13C, KITLG, ELOVL5, DYNC1LI2, TRIB2, HLTF, TNFRSF14, ZNF207, MGAT5, NUP155, LITAF, VIRMA, NABP1, DOP1B, RABEP1, NADK2, LIFR, SPRED2, FNIP2,
EEIG1, VPS50, ZNF117, NPAT, SEMA4B, RBBP7, YME1L1, TPM3, NIBAN2, RPL37AP8, ACLY, H4C13, EVL, RNF13, VPS13A, DMXL2, LIMK2, MIEN1, RUFY3, ZNF208, PIGQ, SPG11, SRRM2, ITPRID2, NSD1,
ADNP, SPATS2, SPAG1, PRIM2, ZNF718, TBC1D30, SEC23B, NIPBL, ZNF407, TPP2, DHX9, MAGED2, TOP1, SLTM, USP46, PJA2, LDAH, SF3A1, RPL31, DCTN4, ASCC2, MX1, LENG8, UBR1, XRCC5,
H4C11, VPS13B, ACSS1, CEP290, KIFAP3, NAA10, CDK9, MTMR12, MTERF2, TTI2, ZNF107, BRWD1, CPSF6, ZNF726, KDM2A, BCAP31, TSC22D3, ADGRG6, ENPP5, MON2, CAMSAP3, ZNF728, EIF5B, NCOR1, TMEM62,
GFM1, DICER1, MIPEP, PIGN, TXNDC9, GEMIN5, SLC38A1, WDR26, ZNF490, SPINT1, VPS29, ZNF732, MGA, CLOCK, DCAF1, HNRNPLL, ZFYVE9, PRDX3, ARHGAP15, HNRNPU, H4C5, HDAC7, MLPH, THADA, WWP1,
RNPEPL1, RALGAPA2, CCDC80, BTG1, SNX27, ZNF652, GSAP, NADSYN1, ARHGAP32, PPP1CA, EPG5, DIABLO, CREB3L4, NDUFB5, MSI2, ARHGEF3, DDX5, ATP8A1, AHI1, AQR, ZNF398, SLC5A3, APPL2, CD74, MDM4,
LRIG1, H4C8, SLC35F5, POM121, RPL39, ITM2B, MYO5B, YTHDC2, RESF1, IRAK4, SPG21, QSER1, TOP2B, HID1, EPOP, WDR43, CORO1B, H4C9, GPR160, MYO1D, XPO4, BACH1, LANCL1, SFMBT2, TMEM87A,
BAG6, PXN, BTBD9, COG4, ALG2, RPLP0, SLC24A1, AKAP9, ARFGEF1, RHBDD1, XPO1, GON4L, BGN, SHLD2, IL6ST, VPS39, TRIB1, PPA2, HSPH1, SLC30A7, PAPOLA, ZNF878, NDUFS1, AZIN1, RPL23,
LRRC59, ZMYM2, KDM7A, TTC3, CDK12, HNRNPA1L2, USP54, UBA1, ZDHHC4, APP, DNAJC15, ZNF780A, HMGN2, SENP5, HS6ST3, RMI1, ZNF99, TMEM59, CERS2, SPEN, PUM2, YIPF6, ARID4B, PAPSS2, IER3,
ETS1, PRRC2C, OPA1, HUWE1, SCP2, ST7, PDE7A, RALGPS2, RANBP1, FAM107B, SEC16A, ABCG1, PIBF1, COA5, UBE2K, ATRX, MORF4L2, SLF2, PRRC2A, PTGES3, TNKS2, GGCT, CRISP3, HECTD4, HBD,
DHTKD1, KRT18, SHOC2, AKTIP, HSP90AB3P, SLC35A3, SAT1, CD164, ATP1A1, FOXJ3, ITSN2, PPP4R3A, ULK1, ATP6AP2, MANBA, PSME4, MED13, EIF4G1, ALG8, TTC14, SMARCAD1, GOLGB1, MED4, POM121C, VCAN,
DDI2, ZNF600, NHSL3, ZNF708, SMC1A, MSL2, ZNF445, HBA1, RPS6KB1, PCGF3, KMT2E, OGDH, CALCRL, CHD8, FASTKD2, TBC1D8, ATR, CORO1C, PPM1H, CHD7, H1-0, PPP1R1B, DKK1, SENP7, VPS13D,
CD163, AKIRIN1, H4C3, LCORL, QRICH1, LMCD1, ITGB1, FBXL20, RIOX2, TUBA1B, TRRAP, PGAP3, UBE3C, TPT1, BPTF, STAT2, H4C2, TEN1, POLI, H4C14, RPL37A, TMEM150A, VMP1, BLTP1, RABGAP1L,
LY75-CD302, HNRNPDL, INO80, ICE2, DGKD, HBA2, SEL1L, ZMYND8, VWA8, MCCC2, ZNF90, SEC24A, RPL21, TEX9, FBXL5, BCAM, PCBP2, PATJ, RAD50, ERBB2, OARD1, SMNDC1, RB1, SEC31A, IFNAR1,
PRKACB, ACBD5, BICRAL, OSBPL8, TBC1D12, NCBP1, TSHZ2, POM121B, DENND11, ZBTB41, SFXN4, SLC49A4, NKAPD1, PPP1R10, ZBTB26, KEAP1, SLC44A4, ST6GAL1, HDLBP, YY1AP1, ACAP2, EEF1G, ITGAV, RAD54B, PISD,
GPR137B
